microRNA set: NONHSAG035073
Species: Homo sapiens
Database: miEAA, NPInter mature

microRNAs (23):
- hsa-miR-346
- hsa-miR-216a-3p
- hsa-miR-10a-3p
- hsa-miR-10b-3p
- hsa-miR-125a-3p
- hsa-miR-485-3p
- hsa-miR-6884-5p
- hsa-miR-96-5p
- hsa-miR-708-3p
- hsa-miR-199b-5p
- hsa-miR-4319
- hsa-miR-1271-3p
- hsa-miR-152-3p
- hsa-miR-3681-3p
- hsa-miR-532-3p
- hsa-miR-182-3p
- hsa-miR-125b-5p
- hsa-miR-665
- hsa-miR-28-3p
- hsa-miR-378c
- hsa-miR-199a-5p
- hsa-miR-22-3p
- hsa-miR-23c
